# ulcerative colitis

Organism: Danio rerio
Source: Alliance of Genome Resources disease annotations
Evidence codes: IEA electronic annotation

A colitis that is predominantly confined to the mucosa located in colon and includes characteristic ulcers, or open sores.

Associated genes (110):
- il1fma (interleukin-1 family member A): implicated via orthology, IEA based on IL1RN (Hsa)
- col18a1a (collagen type XVIII alpha 1 chain a): marker via orthology, IEA based on Col18a1 (Rno)
- pon3.1 (paraoxonase 3, tandem duplicate 1): marker via orthology, IEA based on PON3 (Hsa)
- vegfab (vascular endothelial growth factor Ab): marker via orthology, IEA based on VEGFA (Hsa)
- igf1rb (insulin like growth factor 1b receptor): marker via orthology, IEA based on IGF1R (Hsa)
- vipr1a (vasoactive intestinal peptide receptor 1a): marker via orthology, IEA based on VIPR1 (Hsa)
- ccl20a.3 (C-C motif chemokine ligand 20a, duplicate 3): marker via orthology, IEA based on Ccl20 (Rno)
- ptger4b (prostaglandin E receptor 4 (subtype EP4) b): implicated via orthology, IEA based on PTGER4 (Hsa)
- ptgs2b (prostaglandin-endoperoxide synthase 2b): implicated via orthology, IEA based on Ptgs2 (Rno)
- tnfb (tumor necrosis factor b (TNF superfamily, member 2)): marker via orthology, IEA based on TNF (Hsa)
- col6a3 (collagen, type VI, alpha 3): marker via orthology, IEA based on COL6A3 (Hsa)
- adrb2a (adrenoceptor beta 2, surface a): marker via orthology, IEA based on Adrb2 (Rno)
- ccl20b (C-C motif chemokine ligand 20b): marker via orthology, IEA based on Ccl20 (Rno)
- abcb4 (ATP binding cassette subfamily B member 4): implicated via orthology, IEA based on ABCB1 (Hsa)
- si:cabz01093077.1 (si:cabz01093077.1): marker via orthology, IEA based on CCR3 (Hsa)
- fas (Fas cell surface death receptor): marker via orthology, IEA based on Fas (Rno)
- chrna7a (cholinergic receptor nicotinic alpha 7 subunit): marker via orthology, IEA based on CHRNA7 (Hsa)
- htra1b (HtrA serine peptidase 1b): marker via orthology, IEA based on HTRA1 (Hsa)
- vipr1b (vasoactive intestinal peptide receptor 1b): marker via orthology, IEA based on VIPR1 (Hsa)
- ptgs2a (prostaglandin-endoperoxide synthase 2a): implicated via orthology, IEA based on Ptgs2 (Rno)
- hspa4a (heat shock protein family A (Hsp70) member 4a): marker via orthology, IEA based on HSPA4 (Hsa)
- mhc2dbb (major histocompatibility complex class II DBB gene): implicated via orthology, IEA based on HLA-DQB1 (Hsa)
- tnfa (tumor necrosis factor a (TNF superfamily, member 2)): marker via orthology, IEA based on TNF (Hsa), Tnf (Rno)
- igf1ra (insulin like growth factor 1a receptor): marker via orthology, IEA based on IGF1R (Hsa)
- aqp7 (aquaporin 7): marker via orthology, IEA based on AQP7 (Hsa)
- cxcr4a (C-X-C motif chemokine receptor 4a): marker via orthology, IEA based on CXCR4 (Hsa)
- apoa4a (apolipoprotein A4 a): implicated via orthology, IEA based on APOA4 (Hsa)
- il23r (interleukin 23 receptor): implicated via orthology, IEA based on IL23R (Hsa)
- vegfaa (vascular endothelial growth factor Aa): marker via orthology, IEA based on VEGFA (Hsa)
- htra1a (HtrA serine peptidase 1a): marker via orthology, IEA based on HTRA1 (Hsa)
- rhoab (ras homolog gene family, member Ab): implicated via orthology, IEA based on RHO1 (Sce)
- adipoqb (adiponectin, C1Q and collagen domain containing, b): marker via orthology, IEA based on ADIPOQ (Hsa)
- brinp3b (BMP/retinoic acid inducible neural specific 3b): marker via orthology, IEA based on BRINP3 (Hsa)
- hnmt (histamine N-methyltransferase): marker via orthology, IEA based on HNMT (Hsa)
- gpx1a (glutathione peroxidase 1a): marker via orthology, IEA based on GPX1 (Hsa)
- apoa4b.2 (apolipoprotein A4 b, tandem duplicate 2): implicated via orthology, IEA based on APOA4 (Hsa)
- vipb (vasoactive intestinal peptide b): marker via orthology, IEA based on VIP (Hsa)
- cxcr3.3 (chemokine (C-X-C motif) receptor 3, tandem duplicate 3): marker via orthology, IEA based on CXCR3 (Hsa)
- thbd (thrombomodulin): marker via orthology, IEA based on THBD (Hsa)
- alpi.2 (alkaline phosphatase, intestinal, tandem duplicate 2): marker via orthology, IEA based on ALPI (Hsa)
- igf2b (insulin like growth factor 2b): marker via orthology, IEA based on IGF2 (Hsa)
- ptger4c (prostaglandin E receptor 4 (subtype EP4) c): implicated via orthology, IEA based on PTGER4 (Hsa)
- cyp24a1 (cytochrome P450 family 24 subfamily A member 1): implicated via orthology, IEA based on CYP24A1 (Hsa)
- gstm.1 (glutathione S-transferase mu, tandem duplicate 1): implicated via orthology, IEA based on GSTM1 (Hsa)
- esr2b (estrogen receptor 2b): marker via orthology, IEA based on ESR2 (Hsa)
- adrb2b (adrenoceptor beta 2, surface b): marker via orthology, IEA based on Adrb2 (Rno)
- mtrr (5-methyltetrahydrofolate-homocysteine methyltransferase reductase): implicated via orthology, IEA based on MTRR (Hsa)
- stat3 (signal transducer and activator of transcription 3 (acute-phase response factor)): implicated via orthology, IEA based on STAT3 (Hsa)
- ccl38.6 (chemokine (C-C motif) ligand 38, duplicate 6): marker via orthology, IEA based on CCL7 (Hsa)
- cxcr3.1 (C-X-C motif chemokine receptor 3, tandem duplicate 1): marker via orthology, IEA based on CXCR3 (Hsa)
- col1a1a (collagen, type I, alpha 1a): marker via orthology, IEA based on COL1A1 (Hsa)
- rhoca (ras homolog family member Ca): implicated via orthology, IEA based on RHO1 (Sce)
- f2 (coagulation factor II, thrombin): marker via orthology, IEA based on F2 (Hsa)
- gpx1b (glutathione peroxidase 1b): marker via orthology, IEA based on GPX1 (Hsa)
- gstm.2 (glutathione S-transferase mu tandem duplicate 2): implicated via orthology, IEA based on GSTM1 (Hsa)
- jak2b (Janus kinase 2b): implicated via orthology, IEA based on JAK2 (Hsa)
- fgf7 (fibroblast growth factor 7): marker via orthology, IEA based on FGF7 (Hsa)
- apoa4b.3 (apolipoprotein A4 b, tandem duplicate 3): implicated via orthology, IEA based on APOA4 (Hsa)
- gstt1a (glutathione S-transferase theta 1a): implicated via orthology, IEA based on GSTT1 (Hsa)
- alpi.1 (alkaline phosphatase, intestinal, tandem duplicate 1): marker via orthology, IEA based on ALPI (Hsa)
- esr2a (estrogen receptor 2a): marker via orthology, IEA based on ESR2 (Hsa)
- slc11a2 (solute carrier family 11 member 2): implicated via orthology, IEA based on SLC11A1 (Hsa)
- kdr (kinase insert domain receptor (a type III receptor tyrosine kinase)): marker via orthology, IEA based on KDR (Hsa)
- gpx2 (glutathione peroxidase 2): marker via orthology, IEA based on GPX2 (Hsa)
- il1b (interleukin 1, beta): marker via orthology, IEA based on Il1b (Rno)
- gc (GC vitamin D binding protein): implicated via orthology, IEA based on GC (Hsa)
- rhoac (ras homolog gene family, member Ac): implicated via orthology, IEA based on RHO1 (Sce)
- brinp3a.2 (BMP/retinoic acid inducible neural specific 3a, tandem duplicate 2): marker via orthology, IEA based on BRINP3 (Hsa)
- ptger4a (prostaglandin E receptor 4 (subtype EP4) a): implicated via orthology, IEA based on PTGER4 (Hsa)
- il17a/f1 (interleukin 17a/f1): marker via orthology, IEA based on Il17f (Rno)
- mhc2d8.45b1 (major histocompatibility complex class II d8.45b1): implicated via orthology, IEA based on HLA-DQB1 (Hsa)
- selp (selectin P): marker via orthology, IEA based on SELP (Hsa)
- mhc2dab (major histocompatibility complex class II DAB gene): implicated via orthology, IEA based on HLA-DQB1 (Hsa)
- ccr11.1 (chemokine (C-C motif) receptor 11.1): marker via orthology, IEA based on CCR3 (Hsa)
- igf2a (insulin like growth factor 2a): marker via orthology, IEA based on IGF2 (Hsa)
- si:ch73-208g10.1 (si:ch73-208g10.1): marker via orthology, IEA based on Icam1 (Rno)
- apoa4b.1 (apolipoprotein A4 b, tandem duplicate 1): implicated via orthology, IEA based on APOA4 (Hsa)
- ptgs1 (prostaglandin-endoperoxide synthase 1): implicated via orthology, IEA based on Ptgs1 (Rno)
- col18a1b (collagen type XVIII alpha 1 chain b): marker via orthology, IEA based on Col18a1 (Rno)
- sele (selectin E): marker via orthology, IEA based on SELP (Hsa) | implicated via orthology, IEA based on SELL (Hsa)
- mhc2dgb (major histocompatibility complex class II DGB gene): implicated via orthology, IEA based on HLA-DQB1 (Hsa)
- apln (apelin): marker via orthology, IEA based on APLN (Hsa)
- duox (dual oxidase): marker via orthology, IEA based on DUOX2 (Hsa)
- il17a/f3 (interleukin 17a/f3): marker via orthology, IEA based on Il17f (Rno)
- jak2a (Janus kinase 2a): implicated via orthology, IEA based on JAK2 (Hsa)
- vip (vasoactive intestinal peptide): marker via orthology, IEA based on VIP (Hsa)
- tnfaip3 (tumor necrosis factor, alpha-induced protein 3): marker via orthology, IEA based on TNFAIP3 (Hsa)
- pon1 (paraoxonase 1): marker via orthology, IEA based on PON1 (Hsa), PON3 (Hsa)
- ephb2a (eph receptor B2a): implicated via orthology, IEA based on Ephb2 (Rno)
- brinp3a.1 (BMP/retinoic acid inducible neural specific 3a, tandem duplicate 1): marker via orthology, IEA based on BRINP3 (Hsa)
- gstt1b (glutathione S-transferase theta 1b): implicated via orthology, IEA based on GSTT1 (Hsa)
- mhc2dcb (major histocompatibility complex class II DCB gene): implicated via orthology, IEA based on HLA-DQB1 (Hsa)
- pon2 (paraoxonase 2): marker via orthology, IEA based on PON3 (Hsa)
- cdkn1a (cyclin dependent kinase inhibitor 1A): marker via orthology, IEA based on CDKN1A (Hsa)
- cxcr3.2 (C-X-C motif chemokine receptor 3, tandem duplicate 2): marker via orthology, IEA based on CXCR3 (Hsa)
- acsm3 (acyl-CoA synthetase medium chain family member 3): marker via orthology, IEA based on ACSM3 (Hsa)
- rhoaa (ras homolog gene family, member Aa): implicated via orthology, IEA based on RHO1 (Sce)
- faslg (Fas ligand (TNF superfamily, member 6)): marker via orthology, IEA based on Faslg (Rno)
- ccl38.1 (chemokine (C-C motif) ligand 38, duplicate 1): marker via orthology, IEA based on CCL7 (Hsa)
- col1a1b (collagen, type I, alpha 1b): marker via orthology, IEA based on COL1A1 (Hsa)
- alox12 (arachidonate 12-lipoxygenase): marker via orthology, IEA based on ALOX12 (Hsa)
- adipoqa (adiponectin, C1Q and collagen domain containing, a): marker via orthology, IEA based on ADIPOQ (Hsa)
- ccl20l (C-C motif chemokine ligand 20-like): marker via orthology, IEA based on Ccl20 (Rno)
- rhocb (ras homolog family member Cb): implicated via orthology, IEA based on RHO1 (Sce)
- icam3 (intercellular adhesion molecule 3): marker via orthology, IEA based on Icam1 (Rno)
- il10 (interleukin 10): marker via orthology, IEA based on IL10 (Hsa)
- hspa4b (heat shock protein family A (Hsp70) member 4b): marker via orthology, IEA based on HSPA4 (Hsa)
- cxcr4b (C-X-C motif chemokine receptor 4b): marker via orthology, IEA based on CXCR4 (Hsa)
- cd40 (CD40 molecule, TNF receptor superfamily member 5): marker via orthology, IEA based on CD40 (Hsa)
- muc2.1 (mucin 2.1): marker via orthology, IEA based on Muc2 (Rno)

Identifier: DOID:8577
Synonyms: colitis gravis; Idiopathic Proctocolitis; inflammatory bowel disease, ulcerative colitis type
Parent terms: is a autoimmune disease of gastrointestinal tract; is a colitis; is a primary immunodeficiency disease
